Organism: Homo sapiens
Source: Harmonizome dataset MiRTarBase microRNA Targets
Set type: microRNA
Association: target gene-microRNA associations from low-throughput or high-throughput microRNA targeting studies
Measurement: association by data aggregation

Genes (33):
BAHCC1, BHLHE40, C6orf120, CHD7, CNOT1, CSPP1, FLNC, GID4, HMGXB3, KCTD12, LRRC8D, LTN1, MED12, METTL2A, MRPL37, MRPS35, PCSK6, PHF12, POFUT2, POLR2A, PPP1R7, PRKCSH, RAP2C, RPL4, SIK3,
SMAD4, SPTSSA, STK38, TET1, TP53, UBR7, ZBTB4, ZNF805

Gene list: hsa-miR-454-3p
Link: http://mirtarbase.mbc.nctu.edu.tw/php/detail.php?mirtid=MIRT007251
